Organism: Homo sapiens
Source: Probes & Drugs

Targets (6):
- CYP2C9 (cytochrome P450 family 2 subfamily C member 9): biochemical pActivity 4.85
- CYP1A2 (cytochrome P450 family 1 subfamily A member 2): biochemical pActivity 5.45
- MAPT (microtubule associated protein tau): biochemical pActivity 5.35
- RAB9A (RAB9A, member RAS oncogene family): biochemical pActivity 5.45
- NPC1 (NPC intracellular cholesterol transporter 1): biochemical pActivity 5.45
- CYP2C19 (cytochrome P450 family 2 subfamily C member 19): biochemical pActivity 5.0

Compound: PD233857
